Organism: Homo sapiens
Source: Probes & Drugs

Targets (5):
- ALDH1A1 (aldehyde dehydrogenase 1 family member A1): biochemical pActivity 4.75
- CYP1A2 (cytochrome P450 family 1 subfamily A member 2): biochemical pActivity 5.1
- CYP2C19 (cytochrome P450 family 2 subfamily C member 19): biochemical pActivity 4.8
- HPGD (15-hydroxyprostaglandin dehydrogenase): biochemical pActivity 4.6
- CYP2C9 (cytochrome P450 family 2 subfamily C member 9): biochemical pActivity 5.05

Compound: WAY-298079
